Organism: Homo sapiens
Source: Enrichr library Rummagene kinases
Set type: gene sets mined from supplementary tables of open-access papers
Resource: https://rummagene.com/

Genes (14):
- CDK2 (cyclin dependent kinase 2)
- CHFR (checkpoint with forkhead and ring finger domains)
- HDAC1 (histone deacetylase 1)
- IDH1 (isocitrate dehydrogenase (NADP(+)) 1)
- MPP3 (MAGUK p55 scaffold protein 3)
- NPM1 (nucleophosmin 1)
- RARB (retinoic acid receptor beta)
- RB1 (RB transcriptional corepressor 1)
- RBP1 (retinol binding protein 1)
- RUNX3 (RUNX family transcription factor 3)
- SENP1 (SUMO specific peptidase 1)
- SIRT2 (sirtuin 2)
- TIMP3 (TIMP metallopeptidase inhibitor 3)
- VHL (von Hippel-Lindau tumor suppressor)

Gene list: PMC3470785-NIHMS377161-supplement-9.pdf-2-JAK2 JAK2
Study: PMC3470785
